# blindness

Organism: Homo sapiens
Source: DISEASES (Jensen lab), knowledge channel; confidence from 1 to 5

An eye disease characterized by a lack or loss of vision.

Genes annotated directly: confidence 5, MedlinePlus (9):
- OPN1SW (opsin 1, short wave sensitive)
- OPN1LW (opsin 1, long wave sensitive)
- GNAT2 (G protein subunit alpha transducin 2)
- PDE6H (phosphodiesterase 6H)
- CNGB3 (cyclic nucleotide gated channel subunit beta 3)
- CNGA3 (cyclic nucleotide gated channel subunit alpha 3)
- ATF6 (activating transcription factor 6)
- PDE6C (phosphodiesterase 6C)
- OPN1MW (opsin 1, medium wave sensitive)

Further genes annotated to more specific terms (16):
- ADGRV1 (adhesion G protein-coupled receptor V1)
- CDH23 (cadherin related 23)
- CIB2 (calcium and integrin binding family member 2)
- CISD2 (CDGSH iron sulfur domain 2)
- CLRN1 (clarin 1)
- HARS1 (histidyl-tRNA synthetase 1)
- MYO7A (myosin VIIA)
- NDP (norrin cystine knot growth factor NDP)
- PCDH15 (protocadherin related 15)
- PRPS1 (phosphoribosyl pyrophosphate synthetase 1)
- TIMM8A (translocase of inner mitochondrial membrane 8A)
- USH1C (USH1 protein network component harmonin)
- USH1G (USH1 protein network component sans)
- USH2A (usherin)
- WFS1 (wolframin ER transmembrane glycoprotein)
- WHRN (whirlin)

Identifier: DOID:1432
Synonyms: acquired blindness; amauroses; amaurosis; complete blindness; hysterical blindness; legal blindness
Parent terms: is a eye disease; is a Vision Disorders
Child terms with annotated genes: Norrie disease (1); color blindness (9); Deaf-Blind Disorders (15)
